# microtubule plus-end binding

Organism: Xenopus tropicalis
Source: Gene Ontology annotations
Aspect: molecular function
Evidence codes: IBA biological aspect of ancestor; IEA electronic annotation; ISS sequence or structural similarity

Binding to the plus end of a microtubule.

Genes annotated directly (2):
- ckap5 (cytoskeleton associated protein 5): enables, IEA
- mapre1 (microtubule associated protein RP/EB family member 1): enables, ISS; IEA; IBA

Genes annotated directly: enables, IBA (7):
- clip1 (CAP-Gly domain containing linker protein 1)
- clip2 (CAP-Gly domain containing linker protein 2)
- clip3 (CAP-Gly domain containing linker protein 3)
- clip4 (CAP-Gly domain containing linker protein family member 4)
- mapre2 (microtubule associated protein RP/EB family member 2)
- mapre3 (microtubule associated protein RP/EB family member 3)
- tbcb (tubulin folding cofactor B)

Identifier: GO:0051010
Parent terms: is a microtubule binding
